# Diabetes Mellitus, Type 1

Organism: Homo sapiens
Source: Comparative Toxicogenomics Database

Marker or mechanism genes (39):
- IL27 (interleukin 27): PMID 19430480
- PRKCQ (protein kinase C theta): PMID 18978792
- SH2B3 (SH2B adaptor protein 3): PMID 30224649
- SLC11A1 (solute carrier family 11 member 1): PMID 16597321
- CHRM2 (cholinergic receptor muscarinic 2): PMID 18603373
- CP (ceruloplasmin): PMID 20012460
- CD69 (CD69 molecule): PMID 19430480
- HLA-DQA1 (major histocompatibility complex, class II, DQ alpha 1): PMID 26168013
- DDIT3 (DNA damage inducible transcript 3): PMID 23499715
- IL2RA (interleukin 2 receptor subunit alpha): PMID 17676041, 19119414, 19701192, 30224649
- HSD11B2 (hydroxysteroid 11-beta dehydrogenase 2): PMID 16616286
- CLEC16A (C-type lectin domain containing 16A): PMID 17632545, 18946483
- HP (haptoglobin): PMID 16506275
- PAX4 (paired box 4): OMIM 612227
- INS2: PMID 17151334, 29420703
- IL10 (interleukin 10): PMID 19430480
- STAT3 (signal transducer and activator of transcription 3): PMID 25038750
- PTPN22 (protein tyrosine phosphatase non-receptor type 22): PMID 21190368, 30224649
- HLA-DRB1 (major histocompatibility complex, class II, DR beta 1): PMID 26168013
- CRP (C-reactive protein): PMID 20012460
- IL19 (interleukin 19): PMID 19430480
- SLC29A3 (solute carrier family 29 member 3): PMID 19336477, 20140240
- IFNG (interferon gamma): PMID 21340626
- GLIS3 (GLIS family zinc finger 3): PMID 19430480
- CASP12 (caspase 12 (gene/pseudogene)): PMID 23499715
- C1QTNF6 (C1q and TNF related 6): PMID 18978792
- IL20 (interleukin 20): PMID 19430480
- NOS1 (nitric oxide synthase 1): PMID 21666113
- TYK2 (tyrosine kinase 2): PMID 30224649
- CTSH (cathepsin H): PMID 18978792
- HLA-DQB1 (major histocompatibility complex, class II, DQ beta 1): PMID 26168013
- ABCC8 (ATP binding cassette subfamily C member 8): PMID 18025464
- TNF (tumor necrosis factor): PMID 23640034
- IL6 (interleukin 6): OMIM 222100
- BACH2 (BACH transcriptional regulator 2): PMID 18978792
- KCNJ11 (potassium inwardly rectifying channel subfamily J member 11): PMID 18025464
- AIFM1 (apoptosis inducing factor mitochondria associated 1): PMID 23499715
- NOS3 (nitric oxide synthase 3): PMID 21666113
- HNF1A (HNF1 homeobox A): OMIM 222100

Therapeutic target genes (5):
- CAT (catalase): PMID 15111504
- CCL20 (C-C motif chemokine ligand 20): PMID 21340626
- FGF21 (fibroblast growth factor 21): PMID 23499715
- IGF1 (insulin like growth factor 1): PMID 24632065
- INS (insulin): PMID 20620209

Identifier: MESH:D003922
